Organism: Arabidopsis thaliana
Source: Plant Cistrome DAP-seq (O'Malley et al. 2016)
Assay: DAP-seq on PCR-amplified, unmethylated leaf genomic DNA
Peaks: 551
Target rule: peak summit from 1,000 bp upstream to 200 bp downstream of the gene start

Genes with a peak near their start (213):
PPI2, AT4G38820, AT2G47680, NIP4;2, AT1G30720, EMB2766, 2A6, AT1G75163, AT4G20770, AGP11, AT1G65486, ELF5A-3, UVR8, AT5G41100, TT2, AT3G58520, AT4G27657, SMP1, CRK26, SCRL20, AT3G52520, AT4G23460, LAC17, ERO1, AT2G01023,
emb2746, CYP78A8, AT4G00905, AT5G36925, AT5G55610, AT1G76070, AT1G51645, ACA1, AT4G17280, AT1G59910, AT3G48237, AT3G41979, GLR3.3, AT4G20100, ORP3C, AT5G38270, AT2G17760, MEK1, AT3G14970, MPK2, PUB12, OGG1, AT1G17640, AT1G09410, NS1,
PR4, LHT7, AT1G67635, AT3G01830, CERK1, AT1G19380, PHT1;2, AT3G13500, AT5G25450, AT3G48240, SDH2-3, MVD1, AT4G34880, BPEp, NAK, ATSAC1B, AT1G10180, AT3G01820, AT3G10250, FDM1, AT5G65166, CYP76C7, AT5G39770, UPS1, AT1G51790,
AGP6, EXO70C2, AT1G02360, NAC044, AT1G72290, LDOX, AT2G40010, AT1G30020, AT5G24040, AT4G15150, AT5G51730, AT1G19240, AT2G08986, WRKY35, AT4G03460, PGR5-LIKE A, AT2G34930, AT1G48640, VSR5, AT5G59990, SWI3C, ALG10, AT4G14815, EMB3123, AT1G14688,
AT3G44800, AT1G19715, RPL24A, AT2G47690, AT5G55600, AT1G69160, PROPEP3, AT1G76600, EPF1, AT5G32450, NTMC2T4, AT1G26930, AT3G09030, CK1, AT1G77290, ALPHA-VPE, CLE6, AT1G51805, AT3G27150, AT1G13680, AT5G14495, AT2G01010, SHI, ACLA-1, AT2G03821,
RRS1, AT5G10340, AT5G14210, AT2G46915, AT4G03965, AT5G44920, LYM2, AT4G20920, AT1G22550, OVA5, ESP, AT4G16195, AT4G02250, AT1G30660, CAM2, AT1G51850, AT1G51860, AT2G39980, ROPGEF4, KIPK, FRS4, FRU, PSK6, AT3G51360, AT5G67411,
AT1G44160, AT4G11521, GH9B16, AT1G23510, ABCB17, AT2G40113, GSA1, WAKL4, AT5G06125, CARA, BAM7, AT5G51590, LOV1, AT5G25440, SYP112, AT3G48420, AT1G63740, AT5G41170, CYP705A20, AT2G14878, NDL2, AT3G09960, AT3G45180, LOL2, AT1G27695,
AT5G38210, AT5G10504, AT3G57700, EER4, AT1G59570, AT2G40020, AT3G04721, AT4G24290, ERF9, AT1G07175, LOG5, POLA2, AT5G18210, MMD1, AT5G01670, MIR780, AT1G76780, ATL15, LYK5, AT3G17850, AHP5, CYCB2;4, AT5G11970, MSRB2, ABCC10,
AT5G67410, AT5G62420, AUG1, AT4G34150, AT5G59410, ECA2, AT3G13594, AT5G44090, PSK3, FKF1, AT1G09195, AT4G00005, AT3G12950

Regulon: WRKY47 binding targets
Family: WRKY
Product: WRKY family transcription factor
GEO sample: GSM1925721
